Epcam huh7, Liver
Homo sapiens, singleCellBase

Papers: Single-cell analysis reveals cancer stem cell heterogeneity in hepatocellular carcinoma
Tissue: Liver

Markers, PMID 29315726 (3):
- CD24 (CD24 molecule)
- EPCAM (epithelial cell adhesion molecule)
- PROM1 (prominin 1)
